# prolactin producing pituitary tumor

Organism: Homo sapiens
Source: Harmonizome dataset DISEASES Text-mining Gene-Disease Association Evidence Scores
Set type: disease
Association: gene-disease associations from automated text-mining of biomedical literature
Measurement: association by text-mining

Genes (7):
- DRD2 (dopamine receptor D2)
- ADCY2 (adenylate cyclase 2)
- PRL (prolactin)
- TP53 (tumor protein p53)
- NGF (nerve growth factor)
- CALCA (calcitonin related polypeptide alpha)
- SST (somatostatin)
